Organism: Homo sapiens
Source: Harmonizome dataset ENCODE Transcription Factor Binding Site Profiles (part 1 of 3)
Set type: transcription factor binding site profile
Association: gene-transcription factor binding site profile associations by binding of transcription factor near transcription start site of gene in cell line
Measurement: transcription factor DNA-binding by ChIP-seq

Genes (8014):
A2ML1 AAA1 AAAS AACS AADACL4 AADAT AAK1 AAMDC AAMP AANAT AARD AARS2 AARSD1 AASDHPPT AASS ABCA1 ABCA15P ABCA17P ABCA2 ABCA3 ABCB10 ABCB6 ABCB7 ABCB8 ABCC1
ABCC10 ABCC5 ABCD1 ABCD2 ABCD4 ABCE1 ABCF2 ABHD1 ABHD11 ABHD12 ABHD13 ABHD14A ABHD14A-ACY1 ABHD14B ABHD15 ABHD17C ABHD18 ABHD3 ABHD4 ABHD5 ABHD8 ABI1 ABI2 ABITRAM ABLIM3
ABR ABT1 ABTB2 ABTB3 ACAA1 ACAD10 ACAD11 ACADVL ACAN ACBD3 ACBD4 ACBD5 ACBD6 ACBD7 ACCS ACE ACER2 ACER3 ACHE ACIN1 ACKR3 ACO2 ACOT11 ACOT13 ACOT2
ACOT4 ACOT7 ACOX1 ACP2 ACP3 ACP6 ACSF2 ACSL3 ACSM1 ACSS1 ACSS2 ACSS3 ACTB ACTL10 ACTL6A ACTL7B ACTL8 ACTL9 ACTN1 ACTN3 ACTR1A ACTR1B ACTR3C ACTR6 ACTRT3
ACVR1 ACVR1C ACY1 ACYP1 ACYP2 ADAM12 ADAM15 ADAM17 ADAM22 ADAM32 ADAM9 ADAMTS1 ADAMTS12 ADAMTS16 ADAMTS17 ADAMTS19 ADAMTS3 ADAMTS4 ADAMTS7 ADAMTS9 ADAMTS9-AS2 ADAMTSL2 ADAMTSL4 ADAMTSL5 ADAP1
ADCK1 ADCK2 ADCK5 ADCY1 ADCY2 ADCY4 ADCY5 ADGRB2 ADGRB3 ADGRE2 ADGRE5 ADGRF3 ADGRG2 ADGRG3 ADGRG6 ADIRF ADISSP ADK ADM ADM5 ADNP ADORA1 ADORA2B ADPGK ADPRM
ADPRS ADRA1B ADRA1D ADRA2A ADRA2B ADRA2C ADRB1 ADRB3 ADRM1 ADSL ADSS1 ADSS2 AFDN AFDN-DT AFF1 AFG3L2 AFMID AFP AFTPH AGA AGAP1 AGAP2 AGAP3 AGBL1 AGBL2
AGBL3 AGBL5 AGER AGFG1 AGMAT AGO1 AGO2 AGPAT5 AGRN AGT AGTPBP1 AHCY AHCYL1 AHNAK AHSA1 AHSA2P AHSG AIF1L AIG1 AIMP2 AIP AIPL1 AIRIM AJAP1 AJM1
AJUBA AK3 AK4 AK7 AKAP1 AKAP11 AKAP5 AKAP8 AKAP8L AKAP9 AKR1B15 AKR1C2 AKR7A2P1 AKT1 AKT1S1 ALAD ALCAM ALDH16A1 ALDH1A2 ALDH1B1 ALDH1L2 ALDH3A2 ALDH3B1 ALDH5A1 ALDH6A1
ALDH7A1 ALDH9A1 ALDOC ALG10 ALG10B ALG13 ALG1L1P ALG2 ALG3 ALG5 ALG8 ALG9 ALK ALKBH1 ALKBH2 ALKBH4 ALKBH5 ALKBH6 ALKBH8 ALMS1 ALOX12P2 ALOXE3 ALPK3 ALPL ALS2CL
AMDHD1 AMDHD2 AMER1 AMIGO2 AMIGO3 AMPD3 AMPH AMZ1 ANAPC1 ANAPC10 ANAPC15 ANAPC2 ANAPC5 ANAPC7 ANG ANGEL1 ANGPT1 ANGPTL4 ANGPTL5 ANK3 ANKAR ANKEF1 ANKH ANKIB1 ANKLE1
ANKLE2 ANKMY1 ANKRD10 ANKRD11 ANKRD13B ANKRD13D ANKRD16 ANKRD17 ANKRD18A ANKRD18B ANKRD18DP ANKRD19P ANKRD2 ANKRD20A4P ANKRD20A5P ANKRD26 ANKRD26P3 ANKRD28 ANKRD30BL ANKRD31 ANKRD34A ANKRD36 ANKRD36B ANKRD39 ANKRD42
ANKRD44 ANKRD46 ANKRD50 ANKRD52 ANKRD53 ANKRD6 ANKRD63 ANKRD9 ANKS6 ANLN ANO5 ANO6 ANO9 ANP32B ANP32E ANTKMT ANTXR1 ANXA2P2 ANXA2R ANXA3 ANXA4 ANXA5 ANXA6 ANXA7 AOC2
AOX1 AP1AR AP1B1P1 AP1G2 AP1S2 AP1S3 AP2A2 AP3B1 AP3M1 AP3M2 AP3S1 AP4B1 AP4E1 AP5M1 AP5S1 AP5Z1 APAF1 APBA1 APBA2 APBA3 APBB1IP APBB2 API5 APLF APLN
APMAP APOA1 APOA5 APOB APOBEC1 APOBEC3B APOD APOE APOL2 APOL4 APOL5 APOO APP APPBP2 APRT AQP11 AQP3 AQP6 AQP7 AQR AR ARAF ARAP1 ARB2A ARC
ARF4 ARF5 ARF6 ARFGAP2 ARFGEF2 ARFIP1 ARFRP1 ARG2 ARHGAP10 ARHGAP12 ARHGAP17 ARHGAP19 ARHGAP19-SLIT1 ARHGAP21 ARHGAP22 ARHGAP26 ARHGAP27 ARHGAP29 ARHGAP4 ARHGAP42 ARHGDIA ARHGEF1 ARHGEF10L ARHGEF12 ARHGEF16
ARHGEF17 ARHGEF2 ARHGEF26 ARHGEF26-AS1 ARHGEF38 ARHGEF39 ARHGEF40 ARID1B ARID2 ARID3B ARID4A ARID4B ARID5A ARID5B ARIH1 ARK2N ARL15 ARL2 ARL2-SNX15 ARL2BP ARL3 ARL4A ARL5C ARL6 ARL6IP1
ARL6IP6 ARL8B ARMC10 ARMC12 ARMC5 ARMC6 ARMCX5 ARMCX5-GPRASP2 ARMCX6 ARMH3 ARMH4 ARNT ARPC1A ARPC3 ARPC5 ARPC5L ARPP19 ARRB1 ARRB2 ARRDC1-AS1 ARRDC3 ARSA ARSJ ARSK ART4
ARTN ARV1 ARVCF ASAH1 ASAP1-IT1 ASAP2 ASAP3 ASB12 ASB13 ASB6 ASB8 ASB9P1 ASCL2 ASF1A ASF1B ASGR1 ASIC1 ASL ASNS ASNSD1 ASPHD1 ASPM ASRGL1 ASTL ASTN2
ASXL2 ATAD1 ATAD2 ATAD2B ATE1 ATF1 ATF4 ATF5 ATF6 ATF7 ATF7IP ATG101 ATG12 ATG13 ATG16L1 ATG16L2 ATG2B ATG7 ATL1 ATL2 ATL3 ATM ATMIN ATN1 ATOH7
ATOH8 ATOSA ATOSB ATOX1 ATP10D ATP12A ATP13A1 ATP1A1 ATP1B1 ATP1B3 ATP2A1 ATP2A2 ATP2A3 ATP2B2 ATP2B4 ATP2C2 ATP5F1B ATP5F1D ATP5F1E ATP5MC1 ATP5MC2 ATP5MC3 ATP5ME ATP5MG ATP5MJ
ATP5MK ATP5PF ATP6AP1 ATP6V0A1 ATP6V0A4 ATP6V0B ATP6V0CP3 ATP6V0D1 ATP6V0D2 ATP6V0E1 ATP6V0E2 ATP6V1A ATP6V1C1 ATP6V1D ATP6V1F ATP6V1G1 ATP6V1G2 ATP6V1H ATP7A ATP8A2 ATP8B2 ATP8B3 ATP9A ATPAF2 ATRNL1
ATXN1 ATXN2 ATXN2L ATXN3 ATXN7 ATXN7L1 ATXN7L3 ATXN7L3B AUH AUP1 AURKAIP1 AVIL AVPI1 AVPR1A AXDND1 AXIN1 AXIN2 AZGP1P1 AZI2 AZIN1 B2M B3GALNT2 B3GALT4 B3GALT6 B3GAT2
B3GAT3 B3GLCT B3GNT2 B3GNT3 B3GNT7 B3GNT9 B4GALNT1 B4GALT3 B4GALT4 B4GALT6 B4GALT7 B9D1 BACC1 BACE1 BACE2 BACH2 BAD BAG1 BAG2 BAG3 BAG5 BAHD1 BAIAP2L1 BAK1 BAMBI
BANF1 BANF2 BANP BARX2 BASP1 BASP1-AS1 BATF BATF2 BATF3 BAX BAZ1A BAZ1B BAZ2A BBIP1 BBOX1 BBS1 BBS10 BBS12 BBS4 BBS5 BCAM BCAP29 BCAP31 BCAR3 BCAS1
BCAS2 BCAS3 BCAS4 BCAT2 BCL11A BCL11B BCL2 BCL2L1 BCL2L10 BCL2L11 BCL2L12 BCL2L13 BCL2L14 BCL6B BCL7C BCLAF1 BCO2 BCR BCRP2 BCS1L BDH2 BDKRB1 BDNF BDP1 BECN1
BEND3 BEND6 BEST4 BEX5 BGN BHLHE40 BHMT BICD1 BICD2 BICDL1 BICDL2 BICDL3P BICRA BICRAL BIK BIN1 BIRC2 BIRC3 BIRC7 BIVM BLID BLM BLOC1S1 BLOC1S1-RDH5 BLOC1S2
BLOC1S3 BLOC1S4 BLOC1S5 BLOC1S5-TXNDC5 BLTP2 BLTP3A BLVRB BMERB1 BMF BMP1 BMP3 BMP7 BMPER BMPR1A BMPR1B BMPR2 BNIP1 BNIP3 BNIP3L BOC BOD1 BOD1L1 BOLA3 BOLA3-DT BOLL
BORCS5 BPGM BPI BPIFA2 BPNT1 BPTF BRAF BRAP BRAT1 BRCA1 BRD3 BRD3OS BRD4 BRD7 BRD8 BRF2 BRI3 BRI3BP BRINP1 BRIP1 BRIX1 BRK1 BRMS1 BRMS1L BRPF1
BRPF3 BRS3 BRWD1 BRWD1-AS1 BRWD3 BSPRY BTBD1 BTBD16 BTBD17 BTBD18 BTBD7 BTC BTD BTF3 BTG1 BTG2 BTN2A3P BYSL BZW1 C11orf16 C11orf24 C11orf52 C11orf68 C11orf86 C12orf42
C12orf56 C12orf57 C12orf71 C14orf119 C14orf132 C15orf40 C15orf61 C16orf86 C16orf95 C17orf100 C17orf58 C17orf75 C18orf54 C19orf12 C19orf73 C1D C1GALT1 C1GALT1C1 C1orf115 C1orf116 C1orf122 C1orf174 C1orf21 C1orf210 C1orf220
C1orf35 C1orf50 C1orf52 C1orf56 C1QB C1QBP C1QC C1QL3 C1QL4 C1QTNF1 C1QTNF8 C1R C1RL C1RL-AS1 C1S C20orf203 C20orf96 C21orf58 C21orf91 C22orf31 C2CD3 C2CD4A C2CD4D C2CD5 C2orf42
C2orf66 C2orf69 C2orf81 C3orf18 C3orf36 C3orf49 C3orf52 C3orf70 C3orf80 C4orf36 C4orf46 C5AR1 C5orf15 C5orf22 C5orf34 C5orf63 C6orf89 C7orf25 C7orf57 C8G C8orf34 C8orf76 C8orf82 C9orf163 C9orf40
C9orf43 C9orf50 CA1 CA11 CA13 CA14 CA2 CAAP1 CAB39 CAB39L CABCOCO1 CABLES2 CABP1 CACFD1 CACHD1 CACNA1C CACNA1D CACNA1H CACNA1S CACNA2D1 CACNB3 CACNG7 CACYBP CAD CADM1
CADM2 CADPS CADPS2 CAGE1 CALB1 CALB2 CALCB CALCOCO2 CALCR CALHM2 CALHM5 CALM2 CALR CAMK1D CAMK2B CAMK2D CAMKK2 CAMKMT CAMLG CAMSAP3 CAMTA2 CAND1 CANX CAP1 CAPN1
CAPN13 CAPN5 CAPN7 CAPNS1 CAPRIN2 CAPSL CAPZA2 CARD8 CARD8-AS1 CARD9 CARHSP1 CARINH CARM1 CARMIL1 CARMIL2 CARNMT1 CARS1 CASD1 CASK CASKIN1 CASKIN2 CASP10 CASP2 CASP6 CASP7
CASP8 CASP9 CASTOR1 CASTOR3P CATIP CATSPER2P1 CATSPER4 CATSPERD CATSPERG CATSPERQ CATSPERZ CAV1 CBFB CBL CBLC CBLL1 CBLN2 CBR4 CBX2 CBX3 CBX4 CBX6 CBY2 CC2D1B CC2D2B
CCBE1 CCDC106 CCDC107 CCDC110 CCDC112 CCDC117 CCDC124 CCDC127 CCDC142 CCDC144A CCDC144BP CCDC144CP CCDC144NL CCDC148 CCDC149 CCDC150 CCDC159 CCDC163 CCDC171 CCDC175 CCDC177 CCDC178 CCDC18 CCDC184 CCDC38
CCDC39 CCDC40 CCDC42 CCDC43 CCDC47 CCDC50 CCDC59 CCDC6 CCDC63 CCDC66 CCDC69 CCDC7 CCDC71L CCDC73 CCDC80 CCDC83 CCDC85A CCDC85B CCDC85C CCDC87 CCDC88A CCDC88B CCDC88C CCDC90B CCDC93
CCDC97 CCER1 CCL1 CCL13 CCL27 CCL8 CCN1 CCN2 CCN3 CCNA2 CCNB2 CCND1 CCNDBP1 CCNE2 CCNF CCNI2 CCNJ CCNK CCNL1 CCNL2 CCNP CCNT1 CCNT2 CCNYL1 CCP110
CCPG1 CCR1 CCR10 CCR5 CCS CCT2 CCT3 CCT4 CCT6A2P CCT6A3P CCT7 CCZ1 CCZ1B CD14 CD160 CD163 CD164 CD1B CD209 CD22 CD274 CD276 CD2BP2 CD300A CD300LB
CD300LG CD38 CD47 CD55 CD58 CD6 CD80 CD82 CD83 CD8A CD9 CDADC1 CDAN1 CDC14A CDC20 CDC20B CDC23 CDC25B CDC26 CDC27 CDC34 CDC37 CDC37L1 CDC40 CDC42BPA
CDC42BPB CDC42BPG CDC42EP1 CDC42EP2 CDC42EP4 CDC42SE1 CDC42SE2 CDC50A CDC50B CDC50CP CDC7 CDC73 CDCA4 CDCA7L CDCA8 CDH1 CDH15 CDH22 CDH23 CDH24 CDH3 CDHR2 CDIPT CDK10 CDK11A
CDK11B CDK13 CDK14 CDK17 CDK18 CDK20 CDK2AP1 CDK2AP2 CDK3 CDK5 CDK5RAP1 CDK5RAP3 CDK7 CDK8 CDK9 CDKL1 CDKL4 CDKN1C CDKN2B CDKN2C CDKN2D CDKN3 CDON CDR2 CDR2L
CDRT15P3 CDRT7 CDS1 CDS2 CDV3 CDX1 CDYL2 CEACAM1 CEACAM19 CEACAM3 CEACAM5 CEACAM6 CEACAM8 CEBPA CEBPB CEBPD CEBPE CEBPG CEBPZ CECR3 CELF1 CELF2 CELF3 CELF5 CELSR1
CELSR2 CELSR3 CEMIP CEMIP2 CEMP1 CENATAC CENPA CENPB CENPH CENPL CENPM CENPN CENPO CENPP CENPS CENPS-CORT CEP104 CEP120 CEP126 CEP135 CEP15 CEP152 CEP162 CEP170B CEP19
CEP192 CEP350 CEP43 CEP57 CEP57L1 CEP70 CEP85 CEP95 CEPT1 CERCAM CERK CERKL CERS1 CERS5 CES3 CES4A CETN2 CETN4P CFAP119 CFAP126 CFAP157 CFAP206 CFAP210 CFAP251 CFAP276
CFAP299 CFAP36 CFAP410 CFAP418 CFAP52 CFAP58 CFAP61 CFAP68 CFAP69 CFAP73 CFAP77 CFAP90 CFD CFDP1 CFL1 CFL1P1 CFLAR CFLAR-AS1 CFP CFTR CGB1 CGB2 CGB7 CGN CGNL1
CGRRF1 CHAC1 CHAC2 CHAF1A CHCHD10 CHCHD4 CHCHD5 CHCHD6 CHCT1 CHD1L CHD2 CHD3 CHD4 CHD5 CHD9 CHDH CHEK1 CHEK2 CHLSN CHMP2B CHMP4A CHMP4C CHMP5 CHN1 CHP1
CHPF CHPT1 CHRAC1 CHRM1 CHRNA1 CHRNA5 CHRNA7 CHRNB2 CHRND CHRNE CHST11 CHST12 CHST13 CHST15 CHST7 CHSY1 CHTF8 CHUK CIAO1 CIAO2A CIAO3 CIART CIB1 CIB2 CIB3
CIBAR1 CIBAR1-DT CIITA CILK1 CILP CIMAP3 CIMIP2C CIMIP5 CIMIP6 CIP2A CISD3 CISH CITED2 CITED4 CIZ1 CKAP4 CKB CKS1B CLASP2 CLCF1 CLCN2 CLCN3 CLDN1 CLDN12 CLDN2
CLDN23 CLDN3 CLDN4 CLDN7 CLDN9 CLEC11A CLEC12B CLEC14A CLEC3A CLGN CLIC3 CLIC4 CLIC6 CLIP1 CLMB CLN3 CLN6 CLNS1A CLOCK CLPB CLPX CLSPN CLSTN2 CLSTN3 CLTA
CLTB CLTC CLU CLUHP3 CLUL1 CMC2 CMIP CMKLR1 CMPK1 CMPK2 CMSS1 CMTM2 CMTM3 CMTM4 CMTM8 CMTR2 CNDP2 CNEP1R1 CNIH1 CNKSR1 CNNM1 CNNM2 CNNM3 CNNM4 CNOT10
CNOT11 CNOT2 CNOT4 CNOT6L CNOT8 CNPPD1 CNPY1 CNPY2 CNR1 CNTFR CNTN4 CNTN5 CNTNAP1 CNTNAP4 CNTNAP5 CNTROB COA1 COA5 COA8 COBL COBLL1 COCH COG1 COG2 COG3
COG5 COG8 COIL COL11A1 COL12A1 COL13A1 COL14A1 COL16A1 COL18A1 COL1A1 COL1A2 COL20A1 COL21A1 COL22A1 COL23A1 COL26A1 COL27A1 COL2A1 COL3A1 COL5A1 COL5A2 COL6A1 COL6A4P1 COL8A2 COL9A2
COLCA1 COMMD2 COMMD7 COMMD8 COMTD1 COP1 COPE COPS4 COPS7B COPS8 COPZ1 COPZ2 COQ10A COQ10B COQ2 COQ5 COQ6 CORIN CORO1B CORO1C CORO2A CORO2B CORO7 CORO7-PAM16 COX11
COX14 COX15 COX16 COX18 COX19 COX20 COX5B COX6A1 COX6C COX7A2L COX7B COX8A COX8C COXFA4L2 COXFA4L3 CPAP CPE CPEB1 CPEB2 CPEB3 CPEB4 CPED1 CPLANE1 CPLANE2 CPN2
CPNE2 CPNE3 CPNE4 CPNE5 CPNE8 CPS1-IT1 CPSF1 CPSF2 CPSF3 CPT1C CPVL CPZ CR1 CR2 CRABP2 CRACDL CRACR2A CRADD CRB2 CRBN CRCP CREB1 CREB3 CREB3L1 CREB3L2
CREB3L4 CREB5 CREBRF CREBZF CREG2 CRELD1 CREM CRH CRIM1 CRIP1 CRIPT CRK CRKL CRLF3 CROT CRPPA CRTC3 CRY1 CRY2 CRYAA CRYBA2 CRYBB2P1 CRYBG1 CRYM CRYZ
CSAD CSDE1 CSF3 CSH1 CSH2 CSHL1 CSK CSMD3 CSNK1A1 CSNK1G1 CSNK2A2 CSPP1 CSRNP1 CSRP2 CST4 CST5 CST9 CSTB CSTF2 CSTF3 CT45A1 CT45A6 CT62 CTBP2 CTCF
CTCFL CTDSP1 CTDSPL2 CTHRC1 CTNNA1 CTNNA3 CTNNB1 CTNND2 CTNS CTPS1 CTPS2 CTR9 CTRL CTSA CTSL CTSO CTTNBP2NL CTU1 CTXN1 CUL5 CUTA CUTC CUX1 CUX2 CWC27
CX3CR1 CXADR CXCL1 CXCL12 CXCL17 CXCL3 CXCR1 CXCR4 CXCR5 CXorf58 CXorf66 CXXC1 CXXC5 CYB561 CYB561D1 CYB5A CYB5D1 CYB5R1 CYB5R4 CYC1 CYFIP2 CYP1A1 CYP1B1 CYP20A1 CYP26A1
CYP27B1 CYP2R1 CYP3A4 CYP3A7 CYP46A1 CYP4V2 CYP51A1 CYREN CYRIB CYSTM1 CYTH3 CYTH4 CYTL1 D2HGDH DAAM1 DAAM2 DAB1 DAB2 DACT1 DACT3 DAD1 DAGLA DALRD3 DAND5 DAP
DAPK1 DAPK2 DAPK3 DARS2 DAZAP1 DAZAP2 DBIL5P DBNDD1 DBP DCAF13 DCAF15 DCAF17 DCAF5 DCAF6 DCAF7 DCC DCDC1 DCLK1 DCLK2 DCLK3 DCLRE1A DCLRE1B DCLRE1C DCTD DCTN1
DCTN2 DCTN4 DCTN6 DCTPP1 DCUN1D4 DCXR DDAH1 DDAH2 DDB2 DDHD1 DDHD2 DDIAS DDIT4 DDOST DDX1 DDX11 DDX18 DDX19A DDX19B DDX20 DDX21 DDX23 DDX27 DDX3X DDX42
DDX46 DDX47 DDX49 DDX5 DDX50 DDX55 DDX6 DDX60 DEAF1 DECR1 DECR2 DEDD DEDD2 DEF6 DEF8 DEFB121 DEFB123 DEFB132 DEK DEMA1 DENND1A DENND1B DENND1C DENND2C DENND3
DENND4B DENND6B DENR DEPDC1B DEPP1 DEPTOR DERL2 DESI2 DET1 DEXI DFFB DGAT1 DGAT2 DGCR6 DGKA DGKD DGKE DGKH DHCR24 DHFR DHODH DHPS DHRS13 DHRS4 DHRS4-AS1
DHRS4L1 DHRS7 DHTKD1 DHX29 DHX34 DHX35 DHX36 DHX8 DHX9 DIAPH1 DIAPH2 DIDO1 DIO3 DIO3OS DIP2A DIP2B DIP2C DIPK1A DIPK2A DIRAS2 DIRC3 DISP3 DKC1 DKK1 DKK2
DKKL1 DLAT DLD DLEC1 DLEU1 DLEU2 DLG4 DLG5 DLK2 DLL3 DLL4 DLX2 DLX3 DLX6-AS1 DMAC2 DMAC2L DMC1 DMKN DMRT2 DMRTA1 DMTF1 DMTN DMXL2 DNAAF1 DNAAF19
DNAAF2 DNAAF3 DNAAF9 DNAH11 DNAH3 DNAH7 DNAI4 DNAI7 DNAJA2 DNAJA4 DNAJB1 DNAJB2 DNAJB8-AS1 DNAJC11 DNAJC14 DNAJC15 DNAJC16 DNAJC2 DNAJC22 DNAJC24 DNAJC9 DNAJC9-AS1 DNAL1 DNASE1 DNASE1L1
DNASE1L3 DNASE2 DNER DNLZ DNM1 DNM2 DNMBP DNMT3A DNPEP DNPH1 DNTTIP1 DOC2GP DOCK3 DOCK4 DOCK5 DOCK6 DOCK8 DOCK8-AS1 DOK2 DOK5 DOP1A DPAGT1 DPF1 DPF2 DPH1
DPH2 DPH7 DPP3 DPP8 DPY19L1 DPY19L2 DPY19L4 DPYSL5 DRAM1 DRAM2 DRAP1 DRAXIN DRC12 DRC2 DRC3 DRC4 DRC8 DRD1 DRD3 DROSHA DSC2 DSCAM-AS1 DSCAML1 DSE DSEL
DSN1 DSTN DSTYK DTD1 DTD2 DTL DTNB DTWD1 DTWD2 DTX2 DTX4 DUS4L DUSP1 DUSP11 DUSP12 DUSP13B DUSP16 DUSP18 DUSP2 DUSP23 DUSP28 DUSP4 DUSP5 DVL1 DYDC1
DYDC2 DYNC1LI2 DYNC2H1 DYNC2I1 DYNC2I2 DYNLL1 DYNLL2 DYNLT2 DYRK2 DYRK3 DYSF DZIP1L DZIP3 E2F1 E2F2 E2F3 E2F5 E4F1 EAF1 EAF2 EARS2 EBF2 ECE2 ECEL1P2 ECHDC2
ECI1 ECSIT EDAR EDEM2 EDEM3 EDN1 EDN2 EEA1 EEF1A2 EEF1AKMT1 EEF1AKMT2 EEF2 EEF2K EEIG2 EFCAB10 EFCAB11 EFCAB13 EFCC1 EFEMP1 EFHD1 EFNA1 EFNA4 EFNA5 EFNB1 EFNB2
EFR3B EGFEM1P EGFLAM EGLN2 EGR1 EGR2 EGR3 EGR4 EHBP1L1 EHD1 EHD2 EHD3 EHD4 EHHADH EHMT1 EI24 EID2 EID2B EIF1 EIF1AD EIF1B EIF2A EIF2AK3 EIF2B2 EIF2B4
EIF2B5 EIF2D EIF2S1 EIF2S2 EIF2S3 EIF3F EIF3G EIF3J EIF4E EIF4E2 EIF4EBP1 EIF4EBP2 EIF4EBP3 EIF5 EIF5A2 EIF5B ELAC2 ELAPOR1 ELAPOR2 ELAVL3 ELAVL4 ELF2 ELF3 ELF4 ELF5
ELFN1 ELFN2 ELK4 ELL ELL2 ELL3 ELMO1 ELMO2 ELMO3 ELMOD2 ELMOD3 ELN ELOA ELOA2 ELOB ELOF1 ELOVL1 ELOVL2 ELOVL4 ELOVL7 ELP1 ELP6 EMB EMC9 EME2
EMID1 EML3 EML4 EML5 EML6 EMP2 EMSY ENC1 ENDOG ENKD1 ENO1 ENO1-AS1 ENOPH1 ENOSF1 ENOX1 ENOX2 ENPP1 ENPP4 ENTPD6 ENTPD7 ENTREP1 ENTREP2 ENTREP3 ENY2 EOGT
EOLA2 EOMES EP400 EPAS1 EPB41L4A EPB41L4A-AS1 EPB41L4B EPB41L5 EPC1 EPC2 EPCIP-AS1 EPDR1 EPGN EPHA1 EPHA10 EPHA2 EPHA4 EPHA5 EPHA6 EPHA7 EPHB1 EPHB2 EPHB3 EPHB4 EPHB6
EPHX1 EPHX4 EPM2A EPN3 EPO EPOR EPPIN EPPIN-WFDC6 EPRS1 EPS8 ERAL1 ERBB2 ERBB3 ERBB4 ERBIN ERC1 ERC2 ERCC4 ERCC5 ERCC6 ERCC6L2 ERCC6L2-AS1 ERGIC1 ERH ERI2
ERICH6 ERLIN2 ERMARD ERMN ERMP1 ERN1 ERO1A ERP27 ERP29 ESAM ESCO1 ESD ESM1 ESPL1 ESPN ESR1 ESR2 ESRP1 ESRP2 ESRRA ESS2 ESYT1 ESYT2 ETFB ETFDH
ETFRF1 ETHE1 ETNPPL ETS2 ETV1 ETV3 ETV6 EVA1C EVC EVC2 EVI5L EVL EVPL EVPLL EXD1 EXD2 EXD3 EXO1 EXOC2 EXOC5 EXOC6B EXOC7 EXOG EXOSC1 EXOSC2
EXOSC3 EXOSC6 EXOSC8 EXPH5 EXT1 EXT2 EXTL3 EYA1 EYA2 EYA3 EYA4 EZH1 F10 F11R F13B F2R F2RL1 F5 FA2H FAABTP FAAH2 FAAP100 FABP5 FABP6 FADS1
FADS3 FADS6 FAF1 FAF2 FAHD2A FAM107B FAM110C FAM111A FAM111B FAM117A FAM117B FAM120A FAM120AOS FAM131C FAM133B FAM151B FAM156A FAM161A FAM161B FAM162A FAM167A FAM167B FAM168A FAM169A FAM171A1
FAM171A2 FAM171B FAM174A FAM174B FAM177A1 FAM177B FAM184A FAM193B FAM194C FAM199X FAM201A FAM204A FAM20B FAM215A FAM216A FAM217B FAM218A FAM220A FAM221A FAM222A FAM225A FAM225B FAM227B FAM228A FAM229B
FAM234A FAM241A FAM241B FAM32A FAM3C FAM43A FAM47E-STBD1 FAM50B FAM53B FAM66B FAM76A FAM76B FAM78A FAM78B FAM89B FAM8A1 FAN1 FANCA FANCF FANCI FANCL FANCM FANK1 FAR1 FASN
FASTKD4 FASTKD5 FAT1 FAT4 FAXC FBH1 FBL FBN3 FBRSL1 FBXL13 FBXL19-AS1 FBXL6 FBXL7 FBXL8 FBXL9P FBXO11 FBXO16 FBXO17 FBXO21 FBXO22 FBXO27 FBXO30 FBXO31 FBXO32 FBXO33
FBXO34 FBXO38 FBXO4 FBXO41 FBXO42 FBXO43 FBXO45 FBXO46 FBXO48 FBXO6 FBXO7 FBXW11 FBXW5 FCGBP FCHO2 FCHSD2 FCN3 FCRL6 FDPS FDX1 FDXACB1 FEM1A FEM1B FEN1 FERMT1
FERMT2 FERMT3 FES FFAR1 FFAR3 FGD3 FGD6 FGF1 FGF13 FGF18 FGF19 FGF2 FGF7 FGF8 FGF9 FGFBP2 FGFBP3 FGFR1 FGFR2 FGFR4 FHIP1A FHIP2A FHIT FHOD1 FHOD3
FIBCD1 FIBIN FIBP FICD FIGLA FIGN FIMP1 FIRRM FIS1 FITM2 FJX1 FKBP10 FKBP11 FKBP15 FKBP3 FKBP4 FKBP5 FKBP7 FKBP8 FKBP9 FLII FLJ21408 FLJ33534 FLJ36777 FLJ42351
FLJ42627 FLJ44511 FLJ45513 FLNA FLNB FLOT2 FLRT2 FLRT3 FLT3LG FLVCR2 FLYWCH2 FMC1 FMNL3 FMO4 FMO5 FMOD FNBP1 FNBP1L FNDC11 FNDC3A FNDC3B FNDC5 FNDC8 FNTB FOSB
FOXA1 FOXA2 FOXA3 FOXD1 FOXD2 FOXD3 FOXF1 FOXJ3 FOXK1 FOXM1 FOXN2 FOXO1 FOXQ1 FOXS1 FPGS FRA10AC1 FRAS1 FRAT2 FREM2 FRG1 FRG1BP FRK FRMD3 FRMD4B FRMD5
FRMD6-AS1 FRS2 FRS3 FRY FRYL FSBP FSCB FSCN1 FSD1L FSIP2 FST FSTL4 FSTL5 FTCDNL1 FTSJ1 FTSJ3 FTX FUBP1 FUCA1 FUCA2 FUNDC1 FUT2BP FUT8 FUT9 FUZ
FXN FXR1 FXR2 FXYD3 FXYD5 FXYD6 FXYD6-FXYD2 FXYD7 FYB2 FYTTD1 FZD1 FZD3 FZD4 FZD5 FZD6 FZD7 FZD8 G3BP1 G6PD GAA GAB1 GAB2 GAB4 GABPA GABPB2
GABRA5 GABRA6 GABRB1 GAD1 GADD45B GADD45G GAK GAL3ST3 GAL3ST4 GALK1 GALNS GALNT10 GALNT11 GALNT12 GALNT13 GALNT14 GALNT16 GALNT18 GALNT2 GALNT3 GALNT4 GALNT6 GALNT7 GALNT9 GALT
GAN GAPVD1 GAREM1 GAREM2 GARIN1A GARIN2 GARIN6 GAS1 GAS2L1 GAS5 GASK1B GATA3 GATA6 GATAD1 GATAD2A GATAD2B GATB GATM GBA1 GBA1LP GBE1 GBX1 GBX2 GCA GCAT
GCFC2 GCG GCH1 GCHFR GCKR GCLC GCLM GDAP1 GDAP1L1 GDAP2 GDE1 GDF1 GDF11 GDF15 GDF5 GDF6 GDF7 GDF9 GDI2 GDNF GDPD1 GDPD2 GDPD3 GDPD5 GDPGP1
GEM GEMIN4 GEMIN6 GET1 GET4 GFER GFI1 GFI1B GFM1 GFM2 GFOD1 GFRA1 GFUS GGA1 GGA2 GGA3 GGACT GGCT GGCX GGH GGNBP1 GGPS1 GGT3P GGT6 GGT7
GGT8P GGTA1P GH1 GH2 GHITM GHR GHRLOS GID4 GID8 GIGYF1 GIMAP1 GIMAP1-GIMAP5 GIMAP2 GIMAP5 GINM1 GINS2 GINS4 GIPC3 GIPR GIT1 GJB2 GJB3 GJB4 GJB5 GJC3
GJD3 GK5 GKAP1 GLA GLB1L2 GLCCI1 GLCE GLDN GLG1 GLI1 GLI3 GLIPR1L1 GLIPR1L2 GLIS2 GLMN GLOD4 GLOD5 GLP2R GLRA1 GLRA2 GLRA3 GLRX2 GLTP GLTPD2 GLUD2
GLUL GLYR1 GMEB1 GMEB2 GMFB GMIP GMPPA GMPR GMPR2 GMPS GNA14 GNAI1 GNAI3 GNAS GNAS-AS1 GNAT1 GNB1L GNB2 GNMT GNPDA1 GNPTAB GNRHR2 GOLGA1 GOLGA5 GOLGA7B
GOLGB1 GOLIM4 GOLM1 GOLM2 GOLPH3 GOLPH3L GOLT1A GON7 GOPC GORASP1 GORASP2 GOSR1 GOT1 GOT2 GP2 GPALPP1 GPAT4 GPATCH2 GPATCH4 GPBAR1 GPBP1 GPBP1L1 GPC6 GPCPD1 GPD1L
GPER1 GPHA2 GPHN GPI GPKOW GPLD1 GPN3 GPR107 GPR108 GPR137B GPR137C GPR142 GPR149 GPR155 GPR156 GPR157 GPR160 GPR173 GPR176 GPR3 GPR35 GPR37 GPR37L1 GPR39 GPR55
GPR68 GPRASP1 GPRASP2 GPRC5A GPRC5B GPRIN1 GPS2 GPSM2 GPX8 GRAMD1C GRB14 GRB2 GREB1 GREB1L GRHL2 GRIA4 GRID2 GRIK2 GRIK3 GRIK4 GRIN2A GRIN3B GRK2 GRK4 GRK5
GRK6 GRM8 GRN GRPR GRWD1 GSAP GSDMB GSE1 GSG1L GSK3A GSN GSPT1 GSS GSTA1 GSTA2 GSTA4 GSTM3 GSTP1 GSTT1 GSTZ1 GTF2A1 GTF2F1 GTF2F2 GTF2H2C GTF2H2C_2
GTF2I GTF3A GTF3C3 GTF3C5 GTPBP10 GTPBP4 GTPBP8 GUCD1 GUCY1A2 GUCY1B1 GUCY2EP GULP1 GUSB GUSBP1 GUSBP2 GUSBP4 GUSBP5 GXYLT1 GYG1 GYS1 GZF1 H1-0 H1-10 H1-10-AS1 H19
H2AC13 H2AC20 H2AC21 H2AC25 H2AC4 H2AC8 H2AX H2AZ1 H2AZ2 H2BC13 H2BC18 H2BC21 H2BC26 H2BC8 H2BC9 H3-3A H3-3B H3C11 H3C12 H3C2 H3C3 H3C6 H3C7 H3P6 H4C13
H4C16 H4C2 H4C3 H4C4 H4C5 H6PD HACD1 HACD2 HACD3 HACE1 HACL1 HACL2 HADHA HADHB HAO2 HAPLN1 HAPLN2 HAPLN3 HARBI1 HARS1 HARS2 HAS2 HAS3 HAUS4 HAUS5
HAUS6 HAUS7 HAX1 HBEGF HBP1 HBQ1 HCAR1 HCCS HCG11 HCG25 HCG4 HCLS1 HCN1 HCN2 HCN3 HCRTR1 HCRTR2 HCST HDAC10 HDAC11 HDAC3 HDAC5 HDAC7 HDAC9 HDDC3
HDGF HDHD5 HEATR3 HEATR5A HEATR6 HEBP1 HEBP2 HECA HECTD1 HECTD2 HECW2 HEG1 HELQ HELZ HELZ2 HENMT1 HEPACAM2 HERC5 HERC6 HES1 HES3 HES4 HES5 HEXB HEXD

Set: CTCF_MCF-7_hg19_8
